Organism: Macaca mulatta
Source: Gene Ontology annotations
Aspect: molecular function
Evidence codes: IBA biological aspect of ancestor; IEA electronic annotation; ISS sequence or structural similarity

Genes annotated directly (4):
- RAD54L (RAD54 like): enables, IEA
- SMARCAL1 (SWI/SNF related, matrix associated, actin dependent regulator of chromatin, subfamily a like 1): enables, IBA; IEA
- ZRANB3 (zinc finger RANBP2-type containing 3): enables, IBA; IEA
- TP53 (tumor protein p53): enables, IEA; ISS

GO term: ATP-dependent DNA/DNA annealing activity
An ATP-dependent activity that facilitates the formation of a complementary double-stranded DNA molecule.
Identifier: GO:0036310
Synonyms: nucleoside-triphosphatase activity involved in DNA annealing
Parent terms: is a ATP-dependent activity, acting on DNA; is a DNA/DNA annealing activity
